Gene-disease associations from all sources, text mining included, DisGeNET
Organism: Homo sapiens

Adenocarcinoma of lung, stage III: EGFR, SMUG1
Adenocarcinoma of sigmoid colon: F3, PMS2
Adenocarcinoma of the cardia: TP53
Adenocarcinoma of the nasal cavity: CDKN2A, HRAS, KRAS, TP53
Adenocarcinoma with neuroendocrine differentiation: EGFR, PTEN, RET, THSD7A
Adenocarcinoma with squamous metaplasia: PPP1R2C
Adenohypophyseal Diseases: LEPR
Adenoid basal carcinoma: KRT17, TP53
Adenoid cystic carcinoma of parotid gland: FOLH1
Adenoid cystic carcinoma of submandibular gland: PCNA, TP53
Adenoid cystic eccrine carcinoma: MYBL1
Adenoma of middle ear: INSM1
Adenoma of small intestine: APOBEC1
Adenoma, Acidophil: EFEMP1, GH1
Adenoma, Chromophobe: DERL1
Adenosarcoma of the uterus: ESR1, ESR2, PGR
Adenosine Deaminase 2 Deficiency: ACTA2, IL17RA
Adenosine Triphosphate, Elevated, Of Erythrocytes: PKLR
Adenosine monophosphate deaminase deficiency: AMPD1, AMPD3
Adenosylcobalamin synthesis defect: MMAA, MMAB
Adenotonsillitis: S100A8
Adenoviral hepatitis: FAS, FASLG
Adenoviral keratitis: CXCL1, CXCR2
Adenylate Kinase Deficiency, Hemolytic Anemia Due To: AK1
Adenylosuccinate lyase deficiency (disorder): ADSL, ATIC
Adenylosuccinate lyase deficiency type 1: ADSL
Adenylosuccinate lyase deficiency type 2: ADSL
Adenylosuccinate lyase deficiency type 3: ADSL
Adenylosuccinate lyase deficiency type 4: ADSL
Adhesion of pleura: IFNG, NPC1, TNF
Adhesions of iris: ACE, TNF, MICA
Adhesive Capsulitis: EGR3, FN1, TNC, RLN2, TGFB1
Adiadochokinesis: RFC1, RPL27A, SCN8A, SNX14
Adiponectin Deficiency: ADIPOQ, IL17A, LDLR, LEP, ADIPOR1
Adipose tissue loss: INSR, LMNA, PSMB8
Adiposis Dolorosa: SAT1
Adipsic Diabetes Insipidus: AVP
Adjacent segment disease: FTH1
Adjustment Sleep Disorder: RAI1
Adjustment disorder with depressed mood: MDD1
